# positive regulation of apoptotic signaling pathway

Organism: Macaca mulatta
Source: Gene Ontology annotations
Aspect: biological process
Evidence codes: IBA biological aspect of ancestor; IEA electronic annotation

Any process that activates or increases the frequency, rate or extent of apoptotic signaling pathway.

Genes annotated directly (5):
- CRADD (CASP2 and RIPK1 domain containing adaptor with death domain): involved in, IBA
- TRIM39 (tripartite motif containing 39): involved in, IBA
- RPS3 (ribosomal protein S3): involved in, IBA; IEA
- ING5 (inhibitor of growth family member 5): involved in, IBA
- TPD52L1 (TPD52 like 1): involved in, IEA; IBA

Genes annotated directly: involved in, IEA (8):
- DAB2IP (DAB2 interacting protein)
- IFNB1 (interferon beta 1)
- PML (PML nuclear body scaffold)
- RPP21 (ribonuclease P subunit p21)
- SP1 (Sp1 transcription factor)
- TGFBR1 (transforming growth factor beta receptor 1)
- TRAF7 (TNF receptor associated factor 7)
- WNT5A (Wnt family member 5A)

Further genes annotated to more specific terms (66):
- S100A9 (S100 calcium binding protein A9)
- TNFSF12 (TNF superfamily member 12)
- BCL2L14 (BCL2 like 14)
- LTBR (lymphotoxin beta receptor)
- TNFSF15 (TNF superfamily member 15)
- CYLD (CYLD lysine 63 deubiquitinase)
- RIPK1 (receptor interacting serine/threonine kinase 1)
- SIAH1 (siah E3 ubiquitin protein ligase 1)
- WWOX (WW domain containing oxidoreductase)
- BOK (BCL2 family apoptosis regulator BOK)
- LTA (lymphotoxin alpha)
- LTB (lymphotoxin beta)
- SFRP1 (secreted frizzled related protein 1)
- NCK1 (NCK adaptor protein 1)
- MCL1 (MCL1 apoptosis regulator, BCL2 family member)
- TP53 (tumor protein p53)
- TLR4 (toll like receptor 4)
- HTRA2 (HtrA serine peptidase 2)
- CD40LG (CD40 ligand)
- AGTR2 (angiotensin II receptor type 2)
- FASLG (Fas ligand)
- GSDME (gasdermin E)
- G0S2 (G0/G1 switch 2)
- FIS1 (fission, mitochondrial 1)
- MYC (MYC proto-oncogene, bHLH transcription factor)
- NCK2 (NCK adaptor protein 2)
- BID (BH3 interacting domain death agonist)
- RPL26 (ribosomal protein L26)
- DDIT3 (DNA damage inducible transcript 3)
- ITM2C (integral membrane protein 2C)
- STYXL1 (serine/threonine/tyrosine interacting like 1)
- AGT (angiotensinogen)
- SOD1 (superoxide dismutase 1)
- TNFSF10 (TNF superfamily member 10)
- S100A8 (S100 calcium binding protein A8)
- NACC2 (NACC family member 2)
- FADD (Fas associated via death domain)
- NHERF1 (NHERF family PDZ scaffold protein 1)
- BCL10 (BCL10 immune signaling adaptor)
- TP53BP1 (tumor protein p53 binding protein 1)
- ATF3 (activating transcription factor 3)
- PPP2R1B (protein phosphatase 2 scaffold subunit Abeta)
- VNN1 (vanin 1)
- BCAP31 (B cell receptor associated protein 31)
- TRAF2 (TNF receptor associated factor 2)
- GPER1 (G protein-coupled estrogen receptor 1)
- NKX3-1 (NK3 homeobox 1)
- INHBA (inhibin subunit beta A)
- RNF183 (ring finger protein 183)
- TLR6 (toll like receptor 6)
- TNF (tumor necrosis factor)
- TNFSF11 (TNF superfamily member 11)
- LCK (LCK proto-oncogene, Src family tyrosine kinase)
- DEDD2 (death effector domain containing 2)
- PYCARD (PYD and CARD domain containing)
- TNFSF14 (TNF superfamily member 14)
- PAK2 (p21 (RAC1) activated kinase 2)
- SFPQ (splicing factor proline and glutamine rich)
- FBXW7 (F-box and WD repeat domain containing 7)
- THBS1 (thrombospondin 1)
- MSX1 (msh homeobox 1)
- BAX (BCL2 associated X, apoptosis regulator)
- TNFRSF12A (TNF receptor superfamily member 12A)
- SIRT1 (sirtuin 1)
- BECN1 (beclin 1)
- BCLAF1 (BCL2 associated transcription factor 1)

Identifier: GO:2001235
Synonyms: positive regulation of apoptotic signalling pathway
Parent terms: is a positive regulation of signal transduction; is a positive regulation of apoptotic process; is a regulation of apoptotic signaling pathway
Regulates: positively regulates apoptotic signaling pathway
Child terms with annotated genes: positive regulation of extrinsic apoptotic signaling pathway (37); positive regulation of intrinsic apoptotic signaling pathway (32)
